cytoplasmic transport, nurse cell to oocyte (GO:0007303)
Drosophila melanogaster, FlyEnrichr library GO Biological Process GeneRIF

Set type: genes linked to the term through PubMed papers that mention both

Genes (22):
- 34884
- arm (armadillo)
- Btk (Bruton tyrosine kinase)
- Cdlc2 (Cytoplasmic dynein light chain 2)
- CtsL1 (Cathepsin L1)
- Egfr (Epidermal growth factor receptor)
- exu (exuperantia)
- grk (gurken)
- Khc (Kinesin heavy chain)
- mago (mago nashi)
- mio (missing oocyte)
- msps (mini spindles)
- Nup44A (Nucleoporin at 44A)
- osk (oskar)
- Pvr (PDGF- and VEGF-receptor related)
- qin (qin)
- Rab11 (Rab11)
- ranshi (ranshi)
- Smn (survival motor neuron)
- tsu (tsunagi)
- tud (tudor)
- vls (valois)
